Organism: Rattus norvegicus (genes given as human orthologs)
Source: Harmonizome dataset MoTrPAC Rat Endurance Exercise Training
Set type: tissue sample
Association: gene-tissue sample association by differential expression of gene across tissue samples
Measurement: gene expression by RNA-seq

High expression (14):
SCNN1B, SLC6A8, IGFBP2, CALCOCO1, NETO2, AEBP1, IGFBP5, KLF5, TIMP3, ANXA8, CLIP1, SPOCK2, GATA2, TACC2

Low expression (78):
- FAM131A (family with sequence similarity 131 member A)
- ITGA4 (integrin subunit alpha 4)
- SMARCB1 (SWI/SNF related BAF chromatin remodeling complex subunit B1)
- MKI67 (marker of proliferation Ki-67)
- PLD4 (phospholipase D family member 4)
- BCAT1 (branched chain amino acid transaminase 1)
- SPN (sialophorin)
- CCR5 (C-C motif chemokine receptor 5)
- CORO1A (coronin 1A)
- CD4 (CD4 molecule)
- MTHFD2 (methylenetetrahydrofolate dehydrogenase (NADP+ dependent) 2, methenyltetrahydrofolate cyclohydrolase)
- TGFBI (transforming growth factor beta induced)
- LSP1 (lymphocyte specific protein 1)
- LDHA (lactate dehydrogenase A)
- COTL1 (coactosin like F-actin binding protein 1)
- LRRC25 (leucine rich repeat containing 25)
- UBASH3A (ubiquitin associated and SH3 domain containing A)
- MYO1F (myosin IF)
- RFTN1 (raftlin, lipid raft linker 1)
- TNFRSF1B (TNF receptor superfamily member 1B)
- CYTH4 (cytohesin 4)
- LCP2 (lymphocyte cytosolic protein 2)
- PTAFR (platelet activating factor receptor)
- TOP2A (DNA topoisomerase II alpha)
- MZB1 (marginal zone B and B1 cell specific protein)
- CD3E (CD3 epsilon subunit of T-cell receptor complex)
- TIFAB (TIFA inhibitor)
- NCKAP1L (NCK associated protein 1 like)
- CD300E (CD300e molecule)
- CD6 (CD6 molecule)
- C5 (complement C5)
- CXCR3 (C-X-C motif chemokine receptor 3)
- TRAF3IP3 (TRAF3 interacting protein 3)
- FYB1 (FYN binding protein 1)
- ITGB2 (integrin subunit beta 2)
- PTPRC (protein tyrosine phosphatase receptor type C)
- IL2RG (interleukin 2 receptor subunit gamma)
- IRF4 (interferon regulatory factor 4)
- ACP5 (acid phosphatase 5, tartrate resistant)
- PTPN7 (protein tyrosine phosphatase non-receptor type 7)
- ID2 (inhibitor of DNA binding 2)
- CHI3L1 (chitinase 3 like 1)
- ARHGAP30 (Rho GTPase activating protein 30)
- CD83 (CD83 molecule)
- JAK3 (Janus kinase 3)
- NCF4 (neutrophil cytosolic factor 4)
- LCP1 (lymphocyte cytosolic protein 1)
- IKZF3 (IKAROS family zinc finger 3)
- MOB3A (MOB kinase activator 3A)
- SDF2L1 (stromal cell derived factor 2 like 1)
- ARHGAP9 (Rho GTPase activating protein 9)
- FGL2 (fibrinogen like 2)
- CSF2RB (colony stimulating factor 2 receptor subunit beta)
- SELPLG (selectin P ligand)
- FMNL1 (formin like 1)
- FERMT3 (FERM domain containing kindlin 3)
- MS4A4A (membrane spanning 4-domains A4A)
- RASAL3 (RAS protein activator like 3)
- CETN3 (centrin 3)
- MCM2 (minichromosome maintenance complex component 2)
- PIK3CD (phosphatidylinositol-4,5-bisphosphate 3-kinase catalytic subunit delta)
- CD247 (CD247 molecule)
- CLIP2 (CAP-Gly domain containing linker protein 2)
- TMEM229B (transmembrane protein 229B)
- IL16 (interleukin 16)
- DEFA6 (defensin alpha 6)
- IKZF1 (IKAROS family zinc finger 1)
- GVINP1 (GTPase, very large interferon inducible pseudogene 1)
- CDCA7 (cell division cycle associated 7)
- ITGAX (integrin subunit alpha X)
- CCDC88B (coiled-coil and HOOK domain protein 88B)
- BID (BH3 interacting domain death agonist)
- UBE2C (ubiquitin conjugating enzyme E2 C)
- ITK (IL2 inducible T cell kinase)
- SCIMP (SLP adaptor and CSK interacting membrane protein)
- RIPK3 (receptor interacting serine/threonine kinase 3)
- IL17RA (interleukin 17 receptor A)
- TNFRSF14 (TNF receptor superfamily member 14)

Set: t66-lung_female_2w
rat tissue sample identified by [tissue]_[sex]_[age in weeks] (Molecular Transducers of Physical Activity Consortium)
